ventral acute muscle 1
Drosophila melanogaster, FlyBase phenotype annotations (phenotypic class, or the anatomical structure affected)

Dorsal-most of the ventral acute muscles. A muscle referred to as ventral acute muscle 1 is found in each of segments T3 to A8 (Bate, 1993).

Identifier: FBbt:00059141
Synonyms: VA1 muscle
Parent terms: is a ventral acute muscle
Child terms with annotated genes: metathoracic ventral acute muscle 1 (1); A1-7 ventral acute muscle 1 (4); muscle cell of ventral acute muscle 1 (4)

Genes whose perturbation gives this phenotype (1):
- ths (thisbe): ths<sj102> (embryonic stage) PMID:33993253

Further genes annotated to more specific terms (4):
- Dr (Drop)
- slou (slouch)
- Ubx (Ultrabithorax)
- zip (zipper)
